Gene list: PMC6892859-41598 2019 54812 MOESM2 ESM.xlsx-Oncogenes OG TSG-ABL1 ABL1
Species: Homo sapiens
Database: Enrichr library Rummagene kinases
Study: PMC6892859
Set type: gene sets mined from supplementary tables of open-access papers
Resource: https://rummagene.com/

Genes (1657):
ABCG2, ABI2, ABL2, ACHE, ACOD1, ACTN4, ACVR1C, ACY1, ADAM28, ADAM9, ADAMTS18, ADAMTS8, ADAMTS9, ADARB1, ADGRF1, ADPRH, AFAP1L2, AFDN, AFF1, AFF3, AGAP2, AGFG1, AGRN, AGTR1, AHCYL1,
AHI1, AHNAK, AHR, AHRR, AIF1, AIM2, AIMP1, AIMP2, AIP, AJAP1, AKAP12, AKAP13, AKAP9, AKIRIN2, AKR1B1, AKT1, AKT2, AKTIP, ALDH1A1, ALDH1A2, ALK, ALOX15, ALOX15B, ALPL, AMER1,
AMH, ANAPC1, ANGPTL4, ANP32A, ANP32CP, ANP32D, ANXA1, ANXA7, APAF1, APC, AQP1, AR, ARAF, ARB2A, ARF1, ARG1, ARHGAP29, ARHGEF1, ARHGEF12, ARHGEF2, ARHGEF5, ARID1A, ARID2, ARID3A, ARL11,
ARL6IP5, ARMC10, ARMC5, ASCL1, ASPSCR1, ASS1, ASXL1, ATF1, ATF3, ATM, ATMIN, ATR, AURKA, AXIN1, AXIN2, AXL, AZGP1, BAALC, BAIAP2L1, BANP, BAP1, BARD1, BASP1, BATF2, BAX,
BBC3, BCKDHB, BCL10, BCL11A, BCL11B, BCL2, BCL2A1, BCL2L1, BCL2L11, BCL2L12, BCL3, BCL6, BCL6B, BCL9, BCL9L, BCORL1, BCR, BECN1, BEX1, BEX2, BHLHE41, BICRA, BIK, BIN1, BIRC2,
BIRC3, BIRC5, BIRC8, BLCAP, BLK, BLM, BLNK, BMAL1, BMF, BMI1, BMP10, BMP2, BMP4, BMP7, BMPR1A, BMPR2, BNIP3L, BOC, BRAF, BRCA1, BRCA2, BRD4, BRD7, BRF1, BRF2,
BRINP1, BRMS1, BRSK1, BTG2, BTG3, BTG4, BTK, CABIN1, CABLES1, CACNA2D3, CADM1, CADM2, CADM3, CADM4, CAMK1D, CAMK2N1, CAMTA1, CAPG, CARD11, CASP2, CASP4, CASP5, CASP8, CAT, CAV1,
CAVIN3, CBFA2T3, CBFB, CBL, CBLB, CBLL1, CBLL2, CBX5, CBX7, CBX8, CCAR1, CCAR2, CCDC136, CCDC154, CCDC28A, CCDC6, CCN2, CCN4, CCN6, CCNB1, CCNB2, CCNC, CCND1, CCNDBP1, CCNE1,
CCNL1, CD24, CD4, CD44, CD82, CDC25A, CDC25C, CDC5L, CDC6, CDC73, CDCP1, CDH1, CDH11, CDH13, CDH17, CDH4, CDH5, CDK1, CDK14, CDK2, CDK4, CDK5R2, CDK6, CDK8, CDKN1A,
CDKN1B, CDKN1C, CDKN2A, CDKN2B, CDKN2C, CDKN3, CDO1, CDON, CDX2, CEACAM1, CEACAM5, CEACAM6, CEACAM7, CEBPA, CEBPD, CENPW, CEP43, CFLAR, CFTR, CHD1, CHD1L, CHD5, CHEK1, CHEK2, CHFR,
CHIC1, CHL1, CHST10, CHUK, CIC, CIP2A, CITED2, CIZ1, CKS1B, CLDN1, CLDN23, CLU, CMC4, CMTM3, CMTM5, CNDP2, CNN1, CNOT3, CNR2, CNTN2, CNTNAP2, COMMD3-BMI1, COP1, COPS2, COPS3,
COPS5, CPNE7, CREB1, CREB3L1, CREBBP, CREM, CRK, CRKL, CRLF2, CRNN, CROT, CRTC1, CRYAB, CSF1, CSF1R, CSF2, CSF3, CSF3R, CSMD1, CSNK1A1, CSNK2A1, CSNK2A2, CSNK2A3, CSRNP1, CST5,
CST6, CT45A1, CT45A10, CT45A2, CT45A3, CT45A5, CT45A6, CT45A7, CT45A8, CT45A9, CTAGE1, CTAGE15, CTAGE4, CTAGE6, CTAGE8, CTAGE9, CTBP2, CTCF, CTCFL, CTDSPL, CTNNA2, CTNNA3, CTNNB1, CTNNBIP1, CTNND1,
CTNND2, CTSZ, CTTN, CUL1, CUL2, CUL4A, CUL5, CUL7, CUX1, CXCL1, CXCL10, CXCL12, CXCL14, CXCL2, CXCL3, CXCR2, CXCR4, CXXC4, CXXC5, CYB561D2, CYB5A, CYB5R2, CYGB, CYLD, CYP24A1,
DAB2, DAB2IP, DACH1, DACT1, DAPK1, DAPK2, DAPK3, DAXX, DCC, DCDC2, DCLRE1A, DCN, DCUN1D1, DCUN1D3, DDB2, DDHD2, DDIT3, DDR2, DDX3X, DDX6, DEFB1, DEK, DENND2B, DENND2D, DEUP1,
DFFA, DIABLO, DICER1, DIDO1, DIRAS1, DIS3, DKK1, DKK3, DLC1, DLEC1, DLG1, DLK1, DLX5, DMBT1, DMD, DMTF1, DNAI7, DNAJA3, DNAJB1, DNAJB4, DNAJC11, DND1, DNMT1, DNMT3A, DNMT3B,
DNPH1, DOK1, DOK2, DOK3, DPH1, DPP4, DPPA2, DPPA4, DSC3, DSG3, DSP, DUSP1, DUSP12, DUSP22, DUSP26, DUSP5, DUSP6, DUSP9, E2F1, E2F2, E2F3, E2F5, EAF1, EAF2, EBF3,
ECHS1, ECRG4, ECT2, EDA2R, EDNRB, EED, EEF1A1, EEF1A1P5, EEF1A2, EEF1D, EEF1E1, EFNA5, EGFR, EGLN1, EGLN3, EGR1, EGR2, EHD3, EHF, EI24, EIF3E, EIF3F, EIF3I, EIF4E, EIF5A2,
ELAVL1, ELF4, ELK1, ELK3, ELL, ELOA, EML4, EMP1, EMP2, EMSY, EN2, ENTPD5, ENTREP3, EPAS1, EPB41, EPB41L3, EPCAM, EPHA1, EPHA2, EPHA3, EPHB2, EPHB3, EPHB4, EPHB6, EPS8,
ERAS, ERBB2, ERBB3, ERBB4, ERF, ERG, ERGIC1, ERRFI1, ESPL1, ESR1, ESR2, ESRP1, ESRRB, ETS1, ETS2, ETV1, ETV3, ETV4, ETV6, EVI2A, EVI5, EWSR1, EXT1, EXT2, EXTL1,
EXTL2, EXTL3, EYA4, EZH1, EZH2, FABP3, FADD, FANCG, FAS, FASN, FAT1, FAT4, FBLN1, FBP1, FBXL13, FBXO25, FBXO31, FBXO32, FBXW7, FDPS, FES, FEV, FEZF1, FGF10, FGF3,
FGF4, FGF5, FGF6, FGF8, FGFR1, FGFR2, FGFR3, FGFR4, FGR, FH, FHIT, FHL1, FHL2, FIP1L1, FLCN, FLI1, FLNA, FLT3, FNDC3B, FOS, FOSL1, FOXA1, FOXA2, FOXC1, FOXD3,
FOXG1, FOXL2, FOXM1, FOXO1, FOXO3, FOXO4, FOXO6, FOXP1, FOXP3, FOXQ1, FRAT1, FRK, FRS3, FSTL1, FUBP1, FUS, FXN, FYN, FYRD1, FZD2, FZR1, G0S2, GAB2, GAB4, GABARAP,
GADD45A, GADD45B, GADD45G, GADD45GIP1, GALNT10, GALR1, GALR2, GANAB, GAS1, GATA1, GATA4, GATA5, GATA6, GBP1, GBP2, GBP3, GFI1, GFI1B, GGNBP2, GJA1, GJB2, GKN1, GKN2, GLI1, GLI2,
GLI3, GLIPR1, GLO1, GLS2, GMNN, GNA12, GNA13, GNAI2, GNAQ, GNAS, GNAT1, GNMT, GOLPH3, GON4L, GOPC, GORAB, GPAT4, GPC3, GPC5, GPM6A, GPM6B, GPR132, GPRC5A, GPX3, GREM1,
GRIN2A, GRK3, GRM1, GSDME, GSK3A, GSK3B, GSN, GSTP1, GSTT1, GTPBP4, GUCY2C, H2AX, HACD4, HACE1, HAS1, HAX1, HBP1, HCAR2, HCAR3, HDAC1, HDAC3, HDGFL2, HECA, HEPACAM, HES6,
HHEX, HIC1, HIF1A, HINT1, HIPK2, HIRA, HIVEP1, HIVEP3, HLF, HLTF, HMGA1, HMGA2, HMGN5, HNF4A, HNRNPA1, HNRNPA1L2, HNRNPA1L3, HOMER2, HOPX, HOXA1, HOXA9, HOXB13, HOXD13, HOXD9, HPGD,
HRAS, HRG, HSP90B1, HSP90B2P, HSPA1A, HSPA4, HSPA5, HSPB1, HSPB7, HSPD1, HTATIP2, HTRA1, HTRA2, HTRA3, ID1, ID2, ID4, IDH1, IER3, IFNG, IFT88, IGF1, IGF1R, IGF2, IGF2BP1,
IGF2R, IGFALS, IGFBP3, IGFBP4, IGFBP5, IGFBP7, IGFBPL1, IKBKE, IKZF1, IKZF2, IKZF3, IL17A, IL17RD, IL24, IL7R, ILK, ING1, ING2, ING3, ING4, ING5, INPP4B, INPPL1, INTS1, INTS2,
INTS3, INTS4, INTS5, INTS6, INTS7, INTS8, IQGAP2, IRAG1, IRAG2, IRF1, IRF2, IRF3, IRF4, IRF5, IRF8, IRS2, IRX1, ISG15, IST1, ITGA3, ITGA5, ITGA7, ITGAV, ITGB1, ITGB3,
ITK, JAK1, JAK2, JDP2, JUN, JUNB, JUND, JUP, KANK1, KAT5, KAT6A, KCNRG, KDM2A, KDM3A, KDM3B, KDM4C, KDM5A, KDM5B, KDM6A, KDM8, KIF14, KIF1B, KIF7, KISS1, KIT,
KL, KLF10, KLF2, KLF4, KLF5, KLF6, KLF8, KLK10, KLK6, KMT2A, KMT2C, KRAS, KRIT1, KRT19, KSR2, L3MBTL4, LAMTOR5, LAPTM4B, LAT2, LATS1, LATS2, LCK, LCN2, LDHB, LEF1,
LEFTY1, LEFTY2, LETMD1, LGALS7, LGALS7B, LHX1, LHX4, LHX6, LIFR, LIMA1, LIMD1, LIN28A, LIN28B, LIN9, LITAF, LLGL1, LMNTD1, LMO1, LMO2, LMO3, LMO4, LMX1B, LOX, LRIG1, LRIG3,
LRP1B, LRRC3B, LRRC4, LSAMP, LSM1, LTF, LXN, LZTS1, MACC1, MACROD1, MAD1L1, MADD, MAF, MAFA, MAFB, MAL, MALT1, MAML2, MAP2K4, MAP3K4, MAP3K7, MAP3K8, MAP4K1, MAPK10, MAPK9,
MAPRE1, MARCKS, MARVELD1, MAS1, MAT2A, MAX, MBD1, MBD4, MCC, MCF2, MCF2L, MCL1, MCM9, MCPH1, MCTS1, MDC1, MDM2, MDM4, MECOM, MEF2C, MEFV, MEIS1, MEN1, MERTK, MET,
MFHAS1, MFNG, MFSD2A, MIA, MIA2, MIEN1, MINDY3, MITF, MLANA, MLH1, MLH3, MLLT1, MLLT11, MLLT3, MME, MMP12, MMS22L, MN1, MNAT1, MNDA, MNT, MOB1A, MOB1B, MOS, MPL,
MPST, MRAS, MRE11, MRTFB, MSANTD3-TMEFF1, MSH2, MSI1, MSMB, MST1, MST1L, MST1R, MT1X, MT2A, MTAP, MTCP1, MTDH, MTOR, MTSS1, MTUS1, MUC1, MUC4, MUS81, MXI1, MYB, MYBBP1A,
MYCL, MYCLP1, MYCN, MYD88, MYH9, MYO18B, MYO1A, MZB1, NAAA, NANOG, NANOGP1, NANOGP8, NAPEPLD, NBN, NCOA3, NCOA4, NCOA5, NDN, NDRG1, NDRG2, NDRG4, NDST4, NECTIN4, NEDD4, NEDD4L,
NEDD9, NET1, NEURL1, NF1, NF2, NFATC2, NFIB, NFKB1, NFKB2, NGFR, NHERF1, NINJ1, NINL, NIT2, NKX2-1, NKX2-8, NKX3-1, NME1, NNAT, NOL7, NOP53, NOTCH1, NOTCH2, NOTCH3, NOTCH4,
NPAS2, NPM1, NPRL2, NR0B2, NR1I2, NR2C2, NR4A1, NR4A3, NRAS, NRBP1, NRCAM, NRF1, NRSN2, NSD1, NSD2, NSD3, NTRK1, NTRK3, NUAK1, NUAK2, NUMB, NUP214, NUP98, NUPR1, NUTM1,
OLFM4, OLR1, ONECUT1, OPCML, OSCP1, OSGIN1, OTX2, PA2G4, PACRG, PADI2, PAFAH1B1, PAIP2, PAK1, PAK5, PALB2, PANX2, PARK7, PARM1, PARP1, PATZ1, PAWR, PAX2, PAX3, PAX4, PAX5,
PAX6, PAX8, PBK, PBRM1, PBX1, PBX2, PCDH10, PCDH17, PCDH8, PCDH9, PCDHGC3, PCGF2, PCLAF, PDCD4, PDCD5, PDGFA, PDGFB, PDGFRA, PDGFRB, PDGFRL, PDLIM4, PDS5B, PDSS2, PDX1, PDZK1IP1,
PEA15, PEBP1, PEG3, PELP1, PER2, PF4, PF4V1, PFN1, PGR, PGRMC2, PHACTR4, PHB1, PHC3, PHF6, PHLDA2, PHLDA3, PHLPP1, PHLPP2, PHOX2A, PIAS1, PIGU, PIK3CA, PIK3R1, PIM1, PIM2,
PIM3, PIN1, PINX1, PIR, PITX2, PIWIL1, PIWIL2, PKD1, PKNOX1, PLA2G2A, PLA2G7, PLA2R1, PLAAT3, PLAC8, PLAG1, PLAGL1, PLAGL2, PLCB3, PLCD1, PLCE1, PLD1, PLEKHO1, PLK1, PLK2, PLK5,
PLXNB1, PLXNC1, PML, PNN, POU2F3, POU6F2, PPARA, PPARG, PPM1A, PPM1D, PPM1L, PPP1CA, PPP1R10, PPP1R13L, PPP1R14A, PPP1R1B, PPP2CA, PPP2CB, PPP2R1A, PPP2R1B, PPP2R2C, PPP2R5C, PPP3CC, PRDM1, PRDM10,
PRDM11, PRDM12, PRDM13, PRDM14, PRDM15, PRDM16, PRDM2, PRDM4, PRDM5, PRDM6, PRDM7, PRDM8, PRDM9, PRICKLE1, PRKAA1, PRKAA2, PRKAR1A, PRKCA, PRKCB, PRKCD, PRKCE, PRKCI, PRKN, PRMT5, PRODH,
PROX1, PRR5, PSG1, PSG3, PSG4, PSG6, PSG7, PSG8, PSG9, PSIP1, PSMD10, PTCH1, PTCH2, PTEN, PTGDR, PTK2B, PTK7, PTMA, PTP4A1, PTP4A2, PTP4A3, PTPA, PTPN1, PTPN11, PTPN12,
PTPN13, PTPN2, PTPN23, PTPN6, PTPRC, PTPRD, PTPRJ, PTPRK, PTPRT, PTTG1, PTTG1IP, PTTG2, PTTG3P, PYCARD, PYHIN1, RAB11A, RAB18, RAB22A, RAB23, RAB25, RAB7A, RAB8A, RAC1, RACK1, RAD23B,
RAD51C, RAF1, RALGDS, RANBP9, RAP1A, RAP1GAP, RARA, RARB, RASAL1, RASAL2, RASL10A, RASL10B, RASL11A, RASSF1, RASSF10, RASSF2, RASSF3, RASSF4, RASSF5, RASSF8, RB1, RB1CC1, RBBP7, RBBP8, RBL1,
RBL2, RBM14, RBM14-RBM4, RBM15, RBM3, RBM38, RBM4, RBM5, RBM6, RBMS3, RBMX, RBP1, RCHY1, RECK, REL, RERE, RET, RFC3, RGR, RHO, RHOA, RHOB, RHOBTB2, RHOC, RIGI,
RING1, RINT1, RIOX2, RIT1, RITA1, RNASEL, RNASET2, RND3, RNF111, RNF144A, RNF180, RNF43, RNF8, RNH1, ROBO1, ROCK1, ROR2, ROS1, RPA1, RPL11, RPL23, RPL5, RPRM, RPS6KA2, RPS6KA6,
RRAS, RRAS2, RSF1, RTN4, RTN4IP1, RUMY1, RUMY2, RUMY3, RUMY4, RUNX1, RUNX1T1, RUNX2, RUNX3, S100A11, S100A2, S100A4, S100A7, S100A7A, S100A7P3, S100A8, SAA1, SAA2, SACK1D, SAFB, SAFB2,
SAG, SALL2, SALL4, SAMD9L, SART3, SASH1, SATB1, SBSN, SCGB3A1, SCRIB, SCUBE2, SCYL1, SDHA, SDHB, SDHD, SEC14L2, SEC62, SELENBP1, SEMA3B, SEMA3F, SEPTIN4, SEPTIN9, SERPINB5, SERPINI2, SERTAD1,
SERTAD2, SERTAD3, SET, SETBP1, SETD2, SETDB1, SETSIP, SFN, SFPQ, SFRP1, SFRP2, SFRP4, SFRP5, SGK1, SGMS1, SH2B3, SH3GLB1, SHISA3, SHPRH, SHQ1, SIAH1, SIK1, SIRT1, SIRT2, SIRT3,
SIRT4, SIRT6, SIX1, SKI, SKIL, SKP2, SLC12A5, SLC39A1, SLC39A4, SLC3A2, SLC5A8, SLIT2, SLX4, SMAD2, SMAD4, SMARCA2, SMARCA4, SMARCB1, SMARCC1, SMCHD1, SMO, SMR3B, SMURF1, SMYD4, SNAI1,
SNCG, SOCS1, SOCS3, SOD2, SOX1, SOX11, SOX15, SOX2, SOX4, SOX7, SP100, SPAG9, SPARC, SPARCL1, SPATA4, SPI1, SPINK7, SPINT2, SPOP, SPRY2, SPRY4, SPTBN1, SQSTM1, SRC, SREBF1,
SRGAP3, SRPX, SRSF1, SRSF2, SRSF3, SRSF6, SS18, SSBP2, SSX1, SSX2, SSX2B, SSX3, SSX4, SSX4B, SSX5, SSX6P, SSX7, SSX8P, SSX9P, ST13, ST13P4, ST13P5, ST7, STARD13, STAT1,
STAT3, STAT5A, STIL, STK10, STK11, STMN1, STRA6, STRADA, STUB1, STYK1, SUFU, SUZ12, SWAP70, SYK, SYNM, SYNPO2, SYT1, SYT13, TAC1, TACSTD2, TAF1, TAF15, TAF1L, TAGLN, TAL1,
TAL2, TALDO1, TANK, TAT, TBC1D1, TBC1D15, TBC1D7, TBL2, TBX2, TBX3, TBX5, TCEAL7, TCF3, TCF4, TCF7L2, TCHP, TCL1A, TCL1B, TCP1, TEC, TET2, TFAP2A, TFCP2, TFE3, TFG,
TFPI2, TGFB1, TGFBI, TGFBR2, TGFBR3, TGM3, THBD, THBS1, THRA, THRB, THSD1, THY1, TIMP3, TINCR, TIPE2, TKTL1, TLE1, TLX1, TMEFF1, TMEFF2, TMEM127, TMEM140, TMPRSS11A, TMPRSS2, TMPRSS6,
TNFAIP3, TNFRSF10A, TNFRSF10B, TNFRSF10C, TNFRSF10D, TNFRSF12A, TNFRSF18, TNFRSF1B, TNFSF12, TNFSF12-TNFSF13, TNFSF9, TNK1, TNS4, TOM1L2, TOPORS, TP53, TP53BP1, TP53BP2, TP53INP1, TP63, TP73, TPD52, TPR, TPTE, TPTE2,
TRAF6, TREH, TREX2, TRIB1, TRIB2, TRIM13, TRIM15, TRIM24, TRIM28, TRIM3, TRIM31, TRIM32, TRIM35, TRIM62, TRIM8, TRIO, TRIP6, TRIT1, TSC1, TSC2, TSC22D1, TSG101, TSLP, TSPAN1, TSPAN13,
TSPAN32, TSSC4, TTC4, TTF1, TUSC1, TUSC2, TWIST1, TWIST2, TXN, TXNIP, TYMS, TYRP1, UBE2C, UBE2QL1, UBE3C, UBE4B, UBIAD1, UCHL1, UFL1, UHRF1, UHRF2, UIMC1, UNC5A, UNC5B, UNC5C,
UNC5D, URI1, USP12, USP22, USP33, USP4, UVRAG, VAV1, VAV2, VAV3, VDR, VEGFA, VEZT, VHL, VIL1, VIM, VPS53, VSNL1, VWA5A, WAPL, WDR11, WDR48, WFDC1, WIF1, WNK2,
WNT1, WNT10A, WNT10B, WNT11, WNT2, WNT3, WNT5A, WNT7A, WT1, WWOX, WWTR1, XAF1, XCL1, XCL2, XIAP, XPO5, XRCC5, YAP1, YBX1, YEATS4, YES1, YPEL3, YWHAG, YWHAQ, YWHAZ,
YY1, YY1AP1, ZBTB16, ZBTB18, ZBTB4, ZBTB48, ZBTB7A, ZBTB7C, ZC3H10, ZDHHC2, ZFAND4, ZFHX3, ZFP36, ZFP36L2, ZFP82, ZHX2, ZIC1, ZIC2, ZMYM2, ZMYND10, ZMYND11, ZNF185, ZNF217, ZNF268, ZNF292,
ZNF366, ZNF382, ZNF484, ZNF668, ZNF703, ZNHIT6, ZYX
